Organism: Mus musculus
Source: Gene Ontology annotations
Aspect: biological process
Evidence codes: IMP mutant phenotype

Genes annotated directly (2):
- Ncf1 (neutrophil cytosolic factor 1): acts upstream of or within, IMP (occurs in granulocyte) PMID:10714686
- Mpo (myeloperoxidase): acts upstream of or within, IMP (occurs in neutrophil) PMID:10085024

Further genes annotated to more specific terms (5):
- Cybc1 (cytochrome b 245 chaperone 1)
- Lipa (lipase A, lysosomal acid type)
- Prdx2 (peroxiredoxin 2)
- Selenok (selenoprotein K)
- Trem2 (triggering receptor expressed on myeloid cells 2)

GO term: respiratory burst involved in defense response
A phase of elevated metabolic activity, during which oxygen consumption increases made as part of a defense response ; this leads to the production, by an NADH dependent system, of hydrogen peroxide (H2O2), superoxide anions and hydroxyl radicals.
Identifier: GO:0002679
Parent terms: is a immune effector process; is a respiratory burst; part of defense response
Child terms with annotated genes: respiratory burst involved in inflammatory response (2); respiratory burst after phagocytosis (3)
